# NCI-H226

Organism: Homo sapiens
Source: Harmonizome dataset COSMIC Cell Line Gene Mutation Profiles
Set type: cell line
Association: gene-cell line associations by mutation of gene in cell line
Measurement: gene mutation by data aggregation

Genes (216):
BMP4, ORC3, APC, PLXNA4, MAN2A1, KLRK1, HAUS6, METTL4, UGGT1, STXBP5, SNX18, CCDC191, CCDC152, CCDC97, PIGS, EPB41L2, KRT6A, NUP160, PZP, KAT14, MCF2L, RHAG, PPP1R3A, ZNF589, QRSL1,
ASTN2, SLC67A1, SYCP3, OSBPL5, MAP3K19, FAM53B, SAMD7, FRA10AC1, CSMD1, KIF18B, HOXB5, NFIA, CLIC5, PPEF2, ALDH1L2, HSPD1, RABGAP1, SMPDL3A, P2RX7, CIZ1, AFF2, ZNF528, NSUN2, SPAG17, HSPG2,
NRG3, KIF3B, DOK2, DYNC1H1, TMEM132D, CTCFL, KDM2B, LPIN1, CLCA4, IFT88, ZMYM6, TMTC3, MYT1L, P3H1, ATXN7L2, NSUN5P2, PWP2, GTF2IRD1, MAP2K3, DMXL2, TMEM181, LRP1B, UCMA, EEF2, H2AC16,
RAB22A, INPP5D, RELN, MED28, DNER, ZNF133, GIMAP2, FBXL5, PCBP3, RDH13, LAMC2, SPTBN5, ARSK, SRCAP, FAT1, SCYL1, MYO19, SPACA1, ACVR2B, FKBP7, CERKL, MTF2, SF3B1, SH3TC2, RAD51,
ADAM9, EFS, AARS1, MCM3AP, CASP10, CAMTA1, RNF41, TGM7, TTN, GAPVD1, SERPINA1, SOX5, CBFA2T3, NIPBL, DHRS9, CYP2F1, CSMD2, DPP10, LARP4B, PCDHB8, RABAC1, OR51I1, KIAA1671, PTX3, PPA1,
LDB1, VPS41, FLJ34521, PBRM1, NOLC1, EPHA7, PDE4DIP, BCAT2, PTK2B, PXYLP1, ADCYAP1R1, LZTFL1, COL4A2, SMOC1, ZC3H11A, MDN1, BCL2L14, MYH7B, SNAPC2, PACSIN2, CASP8AP2, GOLGB1, MUSK, ATP10B, TBC1D30,
ADAM11, MTM1, ROBO1, CELSR3, CFAP46, OR52A5, POTEF, FUT3, ZW10, ZFC3H1, WASHC3, RNF213, NOD2, NBPF14, POU3F2, ENO3, MMP25, EHBP1L1, COLEC12, ARHGEF26, ABCC11, PCDHB5, XPO1, GNB5, MUC4,
DNAH14, TECTA, TRAK1, HK2, ZNF480, DISP2, TRIP12, CDK5RAP3, DISP3, VWF, IQGAP1, MUC12, MAP3K15, ADAMTSL2, ULK3, PTGFRN, CPED1, ERMP1, MYOF, CPA2, IQGAP3, ZNF559, OR5D13, JSRP1, ZNF609,
NTSR2, ZNF507, POLN, POLR1A, RBM6, INMT, GFRA3, VSIG8, DENND2B, SPANXD, LRP5L, NOX4, NUP37, SOX6, POGLUT3, TMEM161B
